# hexameric IgM immunoglobulin complex

Organism: Macaca mulatta
Source: Gene Ontology annotations
Aspect: cellular component
Evidence codes: IEA electronic annotation

A circulating form of IgM consisting of a hexamer of IgM core units with a single J chain polypeptide.

Genes annotated directly (1):
- A0A5F8ADS5: part of, IEA

Identifier: GO:0071757
Synonyms: hexameric IgM antibody
Parent terms: is a IgM immunoglobulin complex, circulating
